Organism: Homo sapiens
Source: miEAA, miRWalk GO mature

microRNAs (154):
hsa-miR-149-5p, hsa-miR-182-3p, hsa-miR-31-5p, hsa-miR-96-5p, hsa-miR-1307-3p, hsa-miR-330-5p, hsa-miR-760, hsa-let-7g-5p, hsa-miR-744-5p, hsa-miR-193a-5p, hsa-miR-671-5p, hsa-miR-576-5p, hsa-miR-30a-3p, hsa-miR-221-3p, hsa-miR-92a-3p, hsa-miR-18a-3p, hsa-miR-93-3p, hsa-miR-23b-3p, hsa-miR-29b-3p, hsa-miR-3605-3p, hsa-miR-23a-3p, hsa-miR-221-5p, hsa-miR-30e-5p, hsa-miR-24-3p, hsa-let-7a-5p,
hsa-miR-30d-5p, hsa-miR-191-5p, hsa-miR-1247-5p, hsa-miR-425-5p, hsa-miR-132-3p, hsa-miR-378a-3p, hsa-miR-17-3p, hsa-miR-30e-3p, hsa-miR-505-5p, hsa-miR-1237-3p, hsa-miR-1301-3p, hsa-miR-125a-5p, hsa-miR-20a-3p, hsa-miR-125b-5p, hsa-miR-766-3p, hsa-miR-30a-5p, hsa-miR-301a-3p, hsa-miR-26a-5p, hsa-miR-7-5p, hsa-miR-330-3p, hsa-miR-636, hsa-miR-218-5p, hsa-miR-320b, hsa-miR-1229-3p, hsa-miR-324-3p,
hsa-miR-183-5p, hsa-miR-1227-3p, hsa-miR-940, hsa-miR-196b-3p, hsa-miR-185-5p, hsa-miR-296-3p, hsa-miR-26b-5p, hsa-miR-92a-1-5p, hsa-miR-342-3p, hsa-miR-140-3p, hsa-miR-148a-3p, hsa-miR-328-3p, hsa-miR-877-5p, hsa-miR-877-3p, hsa-miR-502-3p, hsa-miR-652-3p, hsa-miR-99b-3p, hsa-miR-197-3p, hsa-miR-181d-5p, hsa-miR-422a, hsa-miR-1303, hsa-miR-17-5p, hsa-miR-27a-3p, hsa-miR-18a-5p, hsa-miR-423-5p,
hsa-miR-106b-5p, hsa-miR-195-5p, hsa-miR-99a-5p, hsa-miR-33a-5p, hsa-miR-106b-3p, hsa-miR-107, hsa-miR-21-5p, hsa-miR-32-5p, hsa-let-7b-5p, hsa-miR-339-3p, hsa-miR-769-3p, hsa-let-7c-5p, hsa-miR-1296-5p, hsa-miR-1226-3p, hsa-miR-196a-5p, hsa-let-7e-5p, hsa-miR-193b-5p, hsa-miR-193b-3p, hsa-miR-3176, hsa-miR-320a-3p, hsa-miR-16-5p, hsa-miR-504-5p, hsa-miR-196a-3p, hsa-miR-421, hsa-miR-30b-5p,
hsa-miR-124-3p, hsa-miR-1914-5p, hsa-miR-454-3p, hsa-miR-181a-5p, hsa-miR-25-3p, hsa-miR-3188, hsa-miR-99b-5p, hsa-let-7d-5p, hsa-miR-186-5p, hsa-miR-181b-5p, hsa-miR-1180-3p, hsa-miR-1260b, hsa-miR-3615, hsa-miR-331-3p, hsa-miR-15b-5p, hsa-miR-3943, hsa-miR-361-3p, hsa-miR-10b-5p, hsa-miR-155-5p, hsa-miR-505-3p, hsa-miR-34a-5p, hsa-miR-1915-5p, hsa-miR-503-5p, hsa-miR-27b-3p, hsa-miR-3200-3p,
hsa-miR-1250-5p, hsa-miR-378c, hsa-miR-130b-5p, hsa-miR-30c-5p, hsa-miR-182-5p, hsa-miR-25-5p, hsa-miR-22-3p, hsa-miR-93-5p, hsa-miR-92b-3p, hsa-miR-941, hsa-miR-29a-3p, hsa-miR-324-5p, hsa-miR-222-3p, hsa-miR-935, hsa-miR-361-5p, hsa-miR-346, hsa-miR-615-3p, hsa-miR-22-5p, hsa-miR-128-3p, hsa-miR-10a-5p, hsa-miR-423-3p, hsa-miR-484, hsa-miR-204-5p, hsa-miR-501-5p, hsa-miR-769-5p,
hsa-miR-139-5p, hsa-miR-20a-5p, hsa-miR-455-3p, hsa-miR-100-5p

microRNA set: GO0019083 viral transcription
